Organism: Homo sapiens
Source: Harmonizome dataset GeneRIF Biological Term Annotations
Set type: biological term
Association: gene-biological term associations from literature-supported statements describing functions of genes
Measurement: association by literature curation

Genes (816):
RAB9A, ATR, IL1B, LTF, TCL1A, CYP2C9, EGLN1, SELE, AR, NTHL1, NUCLEOLIN, IDO1, TPSAB1, PRKCB, HDAC5, ACP3, SLCO1B1, SLC11A2, RNLS, PTGS2, PRMT1, PIK3CG, PPIA, PTTG1IP, BCL2L1,
AFP, APOH, COL1A1, CALB1, CHST3, PDGFB, COMT, SLC25A13, MC3R, KPNB1, TP53, IL11, STAT1, STK11, C1R, CD82, GABRA2, CLEC11A, ELOB, NFATC2, PRCP, WARS1, BDKRB2, PNP, USB1,
CNR2, RCN3, STIM1, H3-4, GP9, SFTPB, ATP2A1, COL18A1, PRKCA, PTP4A3, KLK3, SET, GH1, CYP2C19, HSPA4, VWF, VTN, MUTYH, CLIC1, CTLA4, MYD88, S100A9, MAPK3, ESR1, BMP7,
SUOX, UCP2, JAK3, NCAM2, AK1, SERPINA1, IL20RA, FLOT1, IL33, MME, SELP, GABRD, TNFRSF13C, CYP3A5, IFNG, GNGT2, FSHR, MTRR, NRP1, BSPH1, SLCO1B3, SYK, VWA1, MAPK8, PLA2G7,
SUMO2, TOPBP1, ABCC1, BMP2, MDK, RPLP1, WFDC1, STAT3, CRYAB, GLRB, THRB, HAMP, VDAC1, CRYAA, TPM1, TF, MASP1, XIAP, EGFR, TMA7, BMP15, FGF9, GNLY, TTR, EGR1,
PDE4A, SGSH, CYP3A7, RLN2, FN1, PIN1, LIF, F11, MBL2, IL22, SYT2, KRT8, PON3, SLC4A1, CDH1, SLC5A5, HBEGF, DKK3, NRG1, KLK2, ZP3, AGXT, WNT3A, CD6, PODXL,
GABRA6, ATF1, BAD, CCR5, NADK2, ITGB3, HMOX1, SARS1, GP5, MBP, MYOCD, VKORC1, PFKFB4, TNNI3, KCNH7, GRIN1, SFRP2, NCR2, ITIH4, AS3MT, IL17F, IL20, RIGI, GUCY1B1, DAG1,
AK2, HMOX2, KEAP1, SIGLEC9, RETN, MUC4, EDNRA, PYCARD, PKLR, POR, BCL6, TBX21, FARS2, HLA-C, FCER1A, FOXP3, HIRIP3, MUC16, GPI, CNR1, CASP8, MMP9, ACHE, HAVCR1, SPOCK2,
CCR6, PRKDC, UGT2B7, NUDT16, NFKBIA, NFATC1, SRCAP, CELA3B, SLC37A4, SGTA, PROS1, C1QB, F5, INHBB, IFNB1, LIG4, GRK2, NOD1, A2M, TFAM, STX1A, SELENOS, TNIP1, RGS7BP, GCKR,
SORL1, PAEP, ADIPOR1, PLAU, MASP2, ARRB1, LALBA, ADAMTS4, KCNB1, TLR4, COL17A1, FOLH1, HPS4, GDF9, ACACA, ADPRS, GPR119, BCO1, MPO, PIK3CA, HTT, TACR1, DEFB4A, TG, TGM3,
GCG, HLA-B, VEGFC, INHBA, GYPC, CCR10, HSPA5, NPC2, IL1RN, HLA-DRB1, FCER2, TGM2, BAX, RPS13, SIGMAR1, TNFSF13, F2, HMBS, UMODL1, SCO2, PPP4C, ELOC, SPP1, HGF, AKR1D1,
TXNRD2, CHRNA7, SFTPD, GINS2, SNAI1P1, FGF10, C1QC, EGF, CYP11B2, SART3, UGT1A9, NHEJ1, EARS2, HYAL1, TUBG1, SLIT2, GSTP1, TGM1, RBPJ, FGL1, SRSF1, C5, ERBB2, GLRA1, CREB1,
PNLIP, STC2, PDCD6IP, ERCC6, HRH4, PIK3R2, LCAT, ALOX12, COL4A3, IL4, IL26, HMGB1, PCSK9, GNB2, NPR1, CGA, UROD, CALM3, EPHB4, QRSL1, LHCGR, HDAC8, ACP1, KLK4, BPIFA1,
ALOX15, GZMM, ARG1, SPACA1, MSH2, DNASE1, AQP4, PVR, ST14, CD1D, WT1, TGFBI, UBE2D1, STARD3, P2RY6, TNFRSF6B, CHEK2, KIR3DL1, MMP2, IBSP, SMAD7, GLA, PAF1, LTC4S, S100A12,
KITLG, MGLL, DKK1, CSF3, ULBP1, KLRK1, F8, STAT5A, PEBP1, IL6, ACTB, BAG1, SERPINB4, GABRA5, RPLP0, BRI3, APEX1, MATN3, VPS29, TNIP3, TPPP, XYLT1, ITGB1, CD28, IL7,
CLEC10A, ADM, VASH1, IL2, APOC2, LCN1, PRKAG2, DEFB103B, CDK1, FAS, ACR, RHEB, CAPN1, TMBIM6, FGF23, CRP, PEX2, AMH, ACE2, CD247, B2M, BMP6, ADAMTS13, TMPRSS15, CASP3,
HADHB, TRPV2, F9, CSF1, BCL2, LGALS3BP, CYP11B1, CDA, CHRM1, CXCL8, BRMS1, NTF3, MUC1, SERPINB7, ANXA1, SPIN1, NOD2, GZMB, GTF2F1, IL12A, FLNA, CD83, NIBAN2, HPSE, SLC26A3,
G6PD, NME1, IL12RB2, SFTPC, FASLG, C3, FGF2, ROR2, FCGRT, TNFSF11, SOX17, WNT5A, OR51E2, SAT2, CCL16, ALG2, UGT1A10, HDAC6, GHR, ORAI1, ACACB, ANXA5, CCNB1, IKBKB, NUDT9,
LOXL2, TRPC5, GATC, GUSB, TEK, MAP3K12, PPARG, IL24, GLP1R, DMBT1, PTGIS, CERK, CDKN1A, CMBL, FGF7, SNCA, TIMP1, IL12B, JAK2, CPB2, MALT1, GAD2, GUCA1A, NCOA2, IGFBP1,
LEFTY2, TGFB2, RPS26, SLCO2B1, RHOC, RYR1, TARDBP, ATP7B, FLT4, HS3ST5, CYP2D6, IL17A, KIR2DL4, BST2, XYLT2, NCALD, KLK7, IL10RB, CYB5A, HDGFL2, MYOC, BAK1, CSTA, CALCRL, NRG4,
FGFR1, CYP4F2, HTR2C, DDAH1, WRN, ZP2, PLAT, ACTR2, KAT6A, IGF2, IFNA2, ARTN, VEGFA, CDH13, YBX1, BACE1, EPOR, PLA2G5, TDO2, PTPN1, FXN, CYP3A4, CHRM3, GALT, IL10,
CTAG1B, RPSA, TPO, DICER1, TRPM3, MAPT, KCNQ1, HLA-A, MAT1A, EIF5A, VSIG4, SFTPA1, SERPING1, PREP, LANCL2, CABP1, EPO, CTCF, GAA, CYBRD1, CST3, CX3CR1, MIR21, GAD1, UGT1A4,
CCR2, INS, CD44, MYL1, TFF3, HCRTR1, BBOX1, TPSD1, TNF, HNRNPA2B1, CALM1, FHL2, PARK7, CCL5, MMP8, VLDLR, IFIH1, NAGLU, RHOA, KCNH2, FERMT3, GP1BA, SEMA3A, CXCL12, NOS3,
ORM1, CD4, PGR, F7, FCN3, TPI1, NOTCH1, CSNK2A1, CSN3, RXRA, CCL2, FGF1, PLA2G10, RGS11, TPT1, FTL, NAGS, IL18, PLD2, BRIP1, APOA1, LEPR, MNDA, TGFB1, CGB3,
NPHS1, CCN2, CENPC, THBD, IGFBP3, TFPI, VIPR2, CXCL1, CYP2B6, GDF5, DNAJC1, THTPA, CXCL10, GSAP, CASP14, TNFRSF10B, GATB, ISG15, TUSC2, RRM2, TBX3, KCNMB4, CES1, CEL, SLC6A4,
SERPINF1, EIF4E, ANGPT4, AKT1, CAD, HPR, FTH1, M6PR, TRPV6, PTX3, BMP1, LAG3, KRT18, COL3A1, CYP19A1, AHSG, CFH, FLT3LG, UCP3, TACSTD2, CD22, C5AR2, MYH10, GEN1, MAPK1,
SPAG8, PTMA, ADIPOR2, ZP4, APOB, ABCB1, AKAP7, ADIPOQ, PROC, TLR2, RNH1, CCN3, SERPINA9, AK4, PARN, AGER, GALNT1, CXCR3, BLM, CD36, TRIM5, HADHA, IL15, ATP2A2, CRH,
CYP2E1, DHX9, F3, SOS2, VDR, BMP4, IL13, PGF, GALNS, GABRB1, KCNMA1, HSPD1, NPPB, S100A6, PRNP, BIRC5, POLG, TNFRSF11B, HPS1, RLN1, IKBKE, PSENEN, IL15RA, IL7R, ASIC1,
EPB41, IL6ST, PIAS1, CBS, GABRA1, GNAQ, RARA, TNFSF10, FGFRL1, IAPP, TLE1, ZNF438, GABRB2, IL18BP, IWS1, IGF1, GNAO1, APAF1, GCK, UGGT1, CD74, SERPINE1, NAAA, GABRG2, THRA,
CD40, SIRT2, ELAVL1, BCHE, CETP, C1QA, NEWENTRY, PZP2P, SPAG9, TAX1BP3, SFRP1, EGR2, SELL, MAOB, SULF2, PADI4, ALB, VIPR1, ANGPT1, PON1, TMSB10, ITGA2, FBN1, LIPF, EPB42,
ERO1B, PRKCD, MMP14, NCR3, ANGPTL4, MGAM, CACNA1H, HOXB4, DCN, ADAM15, APOM, NFKB1, LEP, UGT1A6, MMP1, CSTB, TNFAIP3, PLG, PDCD5, TK1, KIR3DP1, SCN5A, SERPINF2, CELF1, CD40LG,
UBTD1, C4BPA, PSIP1, GUCA2A, APP, ARRB2, COX6C, TBK1, PARP1, SUMO1, XRCC4, POSTN, ANGPT2, PMEL, TYMP, TNFSF13B, GAPDHS, TYMS, SOD2, CD209, TRPV3, VWA2, RPLP2, CD59, COX7B,
CXCR4, RAB6A, PNLIPRP2, BID, GARS1, GFAP, CCN1, ANK1, NGB, CSF2, APOC1, RALBP1, LMNA, TOR1A, BGLAP, PRTN3

Gene list: recombinant
